Organism: Bos taurus
Source: Gene Ontology annotations
Aspect: biological process
Evidence codes: IEA electronic annotation

Genes annotated directly (2):
- GTSF1 (gametocyte specific factor 1): involved in, IEA
- PIWIL2 (piwi like RNA-mediated gene silencing 2): involved in, IEA

GO term: secondary piRNA processing
A process leading to the generation of a functional secondary piRNA, involving a self-perpetuating piRNA loop, often called the ping-pong cycle, in which piRNAs are amplified by pairing with complementary transcripts (for example the transposable element mRNA target). In Drosophila, the processing involves the piwi proteins aubergine and Argonaute 3 and in mice, the piwi proteins Piwil2 and Piwil4.
Identifier: GO:0140965
Synonyms: ping-pong derived piRNA; secondary piRNA biogenesis; secondary PIWI-associated RNA processing
Parent terms: is a piRNA processing
